SLC37A2
Homo sapiens, miEAA, miRTarBase mature

microRNAs (30):
hsa-miR-1304-3p, hsa-miR-181b-2-3p, hsa-miR-181b-3p, hsa-miR-1910-3p, hsa-miR-1972, hsa-miR-211-3p, hsa-miR-2467-3p, hsa-miR-3065-3p, hsa-miR-3156-5p, hsa-miR-3197, hsa-miR-335-5p, hsa-miR-383-3p, hsa-miR-4286, hsa-miR-4291, hsa-miR-4329, hsa-miR-4420, hsa-miR-4514, hsa-miR-4645-5p, hsa-miR-4673, hsa-miR-4692, hsa-miR-4695-5p, hsa-miR-4786-5p, hsa-miR-584-3p, hsa-miR-6511a-5p, hsa-miR-6847-5p,
hsa-miR-6849-3p, hsa-miR-6871-3p, hsa-miR-6872-3p, hsa-miR-769-5p, hsa-miR-7845-5p
